F5
Homo sapiens, Enrichr library DepMap WG CRISPR Screens Broad CellLines 2019

Set type: genes whose CRISPR knockout reduces the fitness of a cancer cell line
Resource: https://depmap.org/

Genes (456):
AAAS, AAK1, ABHD17A, ACD, ACHE, ACLY, ACOT12, ACSL3, ACTR5, ACVR1B, AGAP2, AGRN, AHCYL1, AIP, AKIRIN1, AKR7A3, ANKRD11, ARF1, ARHGEF7, ARID2, ARID3A, ARMC5, ASB6, ASF1A, ASF1B,
ASPM, ATMIN, ATP23, ATP5MG, ATP6V0A1, ATP6V0D1, ATRN, B3GNT3, B3GNT6, BCL9L, BICD2, BICDL2, BIRC6, BPTF, BRAT1, BRD2, BRD8, BRD9, BRPF1, BTAF1, BTF3, C17orf58, C19orf25, C3orf38, CA5A,
CABIN1, CAMLG, CAND1, CAPS, CARD10, CARM1, CCDC137, CCDC144NL, CCND3, CCP110, CD2BP2, CDC25A, CDK12, CDKL2, CELF1, CEND1, CENPF, CENPL, CENPP, CEP152, CEP55, CEP68, CERCAM, CHCHD5, CHD1,
CHTF18, CHUK, CIMIP2A, CKS1B, CLCC1, CLDN19, CLPS, CLUH, CNOT10, CNTNAP1, COQ7, COX4I1, CRK, CST6, CTBP2, CYB5R4, CYP26A1, DCAF15, DDRGK1, DDX17, DDX19B, DGCR8, DIDO1, DLG5, DLGAP5,
DLST, DNAJB12, DNAJC16, DOLPP1, DPPA5, DPY30, DROSHA, DVL1, DYNC1LI2, DYNLT1, E2F3, EAF1, EAPP, EGLN1, EHMT1, EIF3J, ELL3, ELMO2, EPC1, EPC2, ESCO2, FAAP100, FAAP20, FAAP24, FAM117B,
FANCA, FANCD2, FANCF, FANCI, FASN, FBXL18, FBXO28, FLCN, FOSL1, FOXC2, FOXM1, FRG1, FSAF1, GALK1, GATA3, GATAD2A, GFPT1, GGNBP2, GLRX3, GMEB2, GNPNAT1, GOLGA6B, GOLGA6L6, GON4L, GPAT2,
GPATCH3, GPI, GPR179, GRIN3B, GTF2F1, H2BC15, H2BC21, H3-3B, HES2, HIPK1, HROB, HSP90AB1, HSPA8, ICMT, IDH3A, IFNA13, ILK, IMPDH1, INO80B, INTS12, ISYNA1, ITGAV, ITGB5, JUN, KCNA10,
KHDC1L, KIF15, KIF18B, KIF20A, KIF22, KIF2C, KLF16, KMT2A, KMT5A, KNTC1, KRTAP2-4, KRTAP4-7, KRTAP9-4, KXD1, LAMTOR1, LCE1E, LCMT1, LCN10, LDB1, LEMD2, LENG1, LIG3, LIMD2, LIMS1, LIN52,
LIN54, LINC02875, LRRC45, LSM10, MAD2L1BP, MAEA, MAPK1, MAPK14, MARCHF9, MCM10, MCRS1, MDM2, MDM4, MEAK7, MED15, MED24, MEMO1, MEN1, MGA, MGAT1, MGRN1, MICOS13, MMP25, MOK, MORN1,
MPND, MRM2, MRPL24, MRPS2, MSL1, MTCH2, MTRFR, MUS81, MZF1, NAA40, NBPF15, NCOA4, NCOR1, NDUFB3, NDUFS1, NDUFS3, NDUFS7, NHEJ1, NIPBL, NME2, NME5, NPIPA5, NPIPB5, NRAS, NUDT16L1,
NUP58, NXT1, ODR4, OGFOD1, OR3A3, OTUB1, OXSM, PAGR1, PAK2, PAQR6, PARD6B, PARVA, PAXIP1, PBRM1, PCGF2, PCNP, PCNX3, PDCL, PDCL3, PDE12, PDS5A, PEF1, PFDN4, PHF23, PI4KB,
PLCD1, PLEKHM2, POLE3, POLG, POLR1G, PPM1G, PPME1, PPP1CC, PPP2R2A, PPP6R2, PPP6R3, PRAMEF17, PRDX1, PRMT7, PROCA1, PRP4K, PSAT1, PSME3, PSMF1, PSPC1, PTCD1, PTPN1, PUM1, PXN, PYURF,
QRICH1, RAB10, RAB18, RAD1, RAD23B, RAD54L, RAF1, RANBP3, RAPGEF1, RBM6, RBSN, RCE1, RELA, RFC1, RFPL4A, RHOA, RHOG, RHPN1, RIF1, RITA1, RNASEH2A, RNF123, RNF181, RNF224, RPL13A,
RPL22L1, RPL26L1, RRAGA, RRP36, RSU1, SAP130, SCNM1, SET, SETD5, SHOC2, SLBP, SLC16A3, SLC25A25, SLC25A28, SLC35E2A, SLC35G6, SLC39A10, SLX1A, SLX9, SMARCA4, SMARCD1, SMUG1, SNAP29, SNRPA, SNRPB2,
SOX10, SPAG5, SPDYE1, SPNS1, SPTSSA, SRD5A3, SREK1, SRSF5, SSB, SSBP4, STAMBP, STIP1, STK11, STN1, STXBP1, SUCO, SUPT3H, SYNCRIP, SYT5, TAF12, TAF3, TAF4, TAPT1, TBC1D10A, TBL1XR1,
TBP, TBX2, TCFL5, TDP2, TEAD3, TEPSIN, TFAP4, TGFBRAP1, THUMPD1, TIPRL, TLCD1, TLK2, TM2D2, TM7SF2, TMCO6, TMEM167A, TMEM235, TMEM240, TMEM69, TNS3, TRAF7, TRIM28, TRIM37, TRPV2, TSSK6,
TTF1, TUBB4B, TULP1, TUSC2, TWF1, UBAP2L, UBE2C, UBE2S, UBE2Z, UBE4B, UBIAD1, UBN1, UCHL5, UQCC2, USP17L12, USP17L5, USP19, UXS1, VCL, VCPIP1, VDAC1, VENTX, VPS16, VPS36, VPS39,
VPS45, VPS72, VPS8, WDR62, WDR83, WDR83OS, WDR88, WDR89, WWTR1, XPOT, XRCC1, XRCC4, YBX3, YIF1A, YPEL3, ZBTB7A, ZC3H10, ZC3H7A, ZC3HC1, ZFP36L1, ZFTRAF1, ZNF100, ZNF133, ZNF283, ZNF335,
ZNF511, ZNF593, ZNF622, ZNF629, ZSWIM7, ZZZ3
